# Malabsorption Syndrome

Organism: Homo sapiens
Source: DisGeNET, all sources
Class: Disease or Syndrome

Score 0.3 or more (1):
SLC46A1

Score 0.1 to 0.3 (174):
CFTR, CBLIF, MTTP, SI, NEUROG3, PCSK1, SLC5A1, ARX, RFX6, SLC6A19, AGA, AK2, APC, FAS, ATP7A, B2M, BMPR1A, BTK, C4A, CAV1, CD79A, CD79B, CCR1, CCR6, CCN2,
CTNNB1, CYBA, CYBB, CYP27A1, CD55, DKC1, DMP1, DNMT3B, TYMP, ELN, ERCC2, F5, FLNA, GLA, MSH6, GTF2I, HBB, HELLS, HLA-B, HLA-DRB1, HPGD, IGHM, IGLL1, IL10, IL12A,
IRF5, JAK2, KRAS, LIG4, LIMK1, EPCAM, MEFV, CIITA, MLH1, MPI, MSH2, MT-CO1, MT-CO2, MT-CO3, MT-ND1, MT-ND4, MT-ND5, MT-ND6, MT-TE, MT-TF, MT-TH, MT-TK, MT-TL1, MT-TQ, MT-TS1,
MT-TS2, MT-TW, MYD88, NCF2, NCF4, OCRL, PARN, ENPP1, PEX1, PEX6, PEX10, PEX12, PEX13, PEX14, ABCB4, PIK3CA, PIK3R1, PMS1, PMS2, POLG, PEX19, PEX2, PEX5, RFC2, RFX5,
RFXAP, RMRP, RPS20, SAA1, SLC2A2, SLCO2A1, AKR1D1, SRP54, STAT4, STX1A, TCF3, TERC, TERT, TGFB1, TGFBR2, TLR4, KDM6A, CLIP2, WFS1, XRCC4, KMT2D, KLRC4, PEX3, RFXANK, PEX11B,
BAZ1B, RECQL4, PEX16, ADAMTS3, GTF2IRD1, LPIN2, ZBTB24, HYOU1, SRCAP, SPINK5, CLCA4, FAN1, PMPCA, VPS13A, TINF2, TBL2, MLH3, BLNK, SH3KBP1, FOXP3, SBDS, DCTN4, RTEL1, ERAP1, NSUN2,
WRAP53, SLC29A3, NOP10, SLC39A4, NHP2, PEX26, LRRC8A, TRMT5, SEMA4A, CYBC1, EFL1, FAT4, USB1, CTC1, HSD3B7, CDCA7, DNAJC21, CCBE1, IL23R, UBR1, UBAC2, CISD2, NCF1, IL12A-AS1

Score below 0.1, mostly text-mined (64):
CUBN SLC2A5 APOB SAR1B AGT ACE GCG PTH TGM2 TNF ACAD8 AMN ATP12A ATP4A CCK CD36 CD40 CLDN4 FABP1 FAT1 FGR GH1 GSR KDR KIT
LCT LEP MT1B MTR MMUT MYLK MYO5B PAEP ATP8B1 PNLIP PYY RNPEP S100A10 SLC10A2 TH TPH1 TTR UCP2 EZR DGAT1 RAB11A NRP1 CLDN2 NCOA2 MGLL
PTPN22 CNNM4 EXOSC3 MLXIPL PDP1 HAMP PANK2 COX4I2 NLRP3 TPH2 HT REXO1L1P OR10A4 PLF

UMLS: C0024523
